Relations of Homo sapiens CELA3B in curated interaction databases, through Pathway Commons

CELA3B interacts with ADAMTS1 (BioGRID) [PMID 33961781]; BCAT2 (BioGRID) [PMID 33961781]; CELA3A (BioGRID) [PMID 33961781]; GDF15 (BioGRID) [PMID 33961781]; GLP1R (BioGRID) [PMID 26272612]; GRN (BioGRID) [PMID 33961781]; HBD (BioGRID) [PMID 33961781]; NME2 (BioGRID) [PMID 33961781]; PHKA1 (BioGRID) [PMID 33961781]; SERPINB1 (BioGRID) [PMID 33961781]; TIMP3 (BioGRID) [PMID 33961781]; UBR2 (BioGRID) [PMID 33961781]; UBR7 (BioGRID) [PMID 33961781].